mucopolysaccharidosis, type 10
Homo sapiens, GenCC gene-disease validity submissions

Identifier: MONDO:0030524

Genes (1):
- ARSK (arylsulfatase family member K): strong (autosomal recessive, Labcorp Genetics (formerly Invitae)) PMID:34916232; supportive (autosomal recessive, Orphanet) PMID:34916232
